Organism: Schizosaccharomyces pombe
Source: PomBase single-locus phenotype annotations

Genes whose perturbation gives this phenotype (1):
- hmg1 (3-hydroxy-3-methylglutaryl-CoA reductase Hmg1): hmg1-1 (partial_amino_acid_deletion, Not assayed or wild type, Substance quantification) PMID:23145048

Phenotype: decreased cellular squalene level
A cell phenotype observed in the vegetative growth phase of the life cycle in which the amount of squalene measured in a cell is lower than normal.
Identifier: FYPO:0002320
Synonyms: decreased cellular squalene level during vegetative growth; reduced cellular squalene level
Parent terms: is a decreased level of substance in cell during vegetative growth
